GO term: 12-oxophytodienoate reductase activity
Species: Arabidopsis thaliana
Database: Gene Ontology annotations
Description: Catalysis of the reaction: 8-[(1R,2R)-3-oxo-2-{(Z)-pent-2-en-1-yl}cyclopentyl]octanoate + NADP+ = (15Z)-12-oxophyto-10,15-dienoate + H+ + NADPH.
Identifier: GO:0016629
Synonyms: 12-oxo-phytodienoate reductase activity
Parent terms: is a oxidoreductase activity, acting on the CH-CH group of donors, NAD or NADP as acceptor
Aspect: molecular function
Evidence codes: EXP inferred from experiment; IBA biological aspect of ancestor; IDA direct assay; IEA electronic annotation; IMP mutant phenotype; ISS sequence or structural similarity

Genes annotated directly (5):
- AT1G06620 (2-oxoglutarate (2OG) and Fe(II)-dependent oxygenase superfamily protein): enables, IDA PMID:37041145
- AT1G09400 (FMN-linked oxidoreductases superfamily protein): enables, IEA
- OPR1 (12-oxophytodienoate reductase 1): enables, IDA PMID:10872231; IDA PMID:9346960; IEA; ISS PMID:19605548
- OPR2 (12-oxophytodienoate reductase 2): enables, IDA PMID:10872231; IEA; ISS PMID:19605548
- OPR3 (oxophytodienoate-reductase 3): enables, EXP PMID:10872231; IMP PMID:10899973; IMP PMID:10973494; IDA PMID:11094980; 3 more
